podosome assembly
Xenopus tropicalis, Gene Ontology annotations

The aggregation, arrangement and bonding together of a set of components to form a podosome, an actin-rich adhesion structure characterized by formation upon cell substrate contact and localization at the substrate-attached part of the cell.

Identifier: GO:0071800
Parent terms: is a protein-containing complex assembly; is a plasma membrane bounded cell projection assembly
Aspect: biological process
Evidence codes: IBA biological aspect of ancestor

Genes annotated directly (1):
- bin2 (bridging integrator 2): involved in, IBA
